protein localization to cell surface
Danio rerio, FishEnrichr library Phenotype GeneRIF

Set type: genes linked to the term through PubMed papers that mention both

Genes (14):
ap1b1, atp1a1a.1, cdh2, cdon, cfap298, crb2a, crb2b, crb3a, erbb2, marchf8, mlc1, nphs1, prnpa, prnpb
